Pathway: isoleucine degradation
Species: Saccharomyces cerevisiae
Database: YeastCyc, ConsensusPathDB

Genes (13):
- ADH1 (alcohol dehydrogenase ADH1)
- ADH2 (alcohol dehydrogenase ADH2)
- ADH3 (alcohol dehydrogenase ADH3)
- ADH4 (alcohol dehydrogenase ADH4)
- ADH5 (alcohol dehydrogenase ADH5)
- ARO10 (phenylpyruvate decarboxylase ARO10)
- BAT1 (branched-chain-amino-acid transaminase BAT1)
- BAT2 (branched-chain-amino-acid transaminase BAT2)
- PDC1 (indolepyruvate decarboxylase 1)
- PDC5 (indolepyruvate decarboxylase 5)
- PDC6 (indolepyruvate decarboxylase 6)
- SFA1 (bifunctional alcohol dehydrogenase/S-(hydroxymethyl)glutathione dehydrogenase)
- THI3 (branched-chain-2-oxoacid decarboxylase THI3)
